hsa-miR-208b-3p
Homo sapiens, DIANA-TarBase v9

Targets supported by HITS-CLIP (6):
FZD8, CDC50A, PPFIBP1, GATA4, CMYA5, QKI

Targets supported by Luciferase Reporter Assay (1):
CDKN1A

Targets supported by PAR-CLIP (17):
CALM1, CLPTM1L, CRK, CUX1, DCAF1, EIF3A, FPGS, H2BC4, ITGB1, NPM1, NRP2, NRXN3, SEC11A, TGM1, UBE2V2, YWHAB, ZIC5
